Organism: Homo sapiens
Source: KEA3, ARCHS4.coexp library
Content: genes co-expressed with the kinase across public RNA-seq samples

Co-expressed genes (300):
SHC3, APLP1, DLGAP1, HAPLN2, TMOD2, FAM219A, AIFM3, PHYHIP, RASD2, CELSR2, MAP1A, IGSF8, SLC1A2, ANK2, RPH3A, DCLK2, TOM1L2, CHST1, CLSTN3, IQSEC2, ADAM22, WASF3, TEF, RBFOX3, SYP,
B4GALNT4, TMEM151B, KCNA2, MEGF8, BAALC, LYNX1, MTURN, SYNDIG1L, APC2, CAMKV, MGAT5B, SLC12A5, CNTNAP1, DNAJC6, TUBB4A, SLC8A2, LGI3, MAPK8IP2, GFAP, SNCB, NGEF, TAFA5, ADCY1, ADORA1, NCAM1,
CRTC1, DLGAP3, CDK5R2, ASPNAT, TRIL, RNF112, NACC2, GPR37L1, APBB1, NDRG4, FBXO2, PLXNB1, SPTAN1, CEND1, PAQR6, SNPH, PSD3, SPTBN2, CASKIN1, ETNPPL, SV2A, GPM6B, CPLX2, REEP2, ADCYAP1R1,
SEPTIN5, KCNQ2, ASTN1, ADAM11, CHL1, MAPK8IP3, PDXP, CHRM1, CACNG7, TPPP, SNTA1, PMP2, RAB3A, KCNJ10, RIMS4, SOWAHA, GDF1, PITPNM3, NYAP1, MLC1, LRTM2, ATP9A, DIRAS2, ADGRB2, PPFIA3,
CAMK2N1, ABAT, CLIP3, DAAM2, CAMK2B, HPCA, PRKCG, AGAP1, SRCIN1, GPR158, LRP4, SFXN5, FBXO41, DLG4, UNC13A, SEPTIN4, B4GAT1, LMTK1, ATP1A3, LMTK3, APBA1, RAPGEF4, NRGN, HIPK2, AHCYL1,
KBTBD11, SLC1A3, SLC25A18, CNTFR, NCDN, PALM, MT3, SYNGR1, CTNNA2, MOBP, SORT1, CORO2B, KIF3C, GAS7, CDK18, SULT4A1, RAPGEF5, SCRN1, KIF5A, FAM168A, STMN3, HRH3, SYT11, MAPK8IP1, ARHGEF9,
PTPN5, STXBP1, DNM1, FGF1, BRSK2, VAMP2, PPP2R2C, UNC5A, SLC4A3, SLC6A1, DDN, NCS1, OLFM2, NTSR2, PSD, PACSIN1, CADM2, MAPRE3, TUBG2, PLXNB3, PIANP, SYN1, IQSEC3, SPARCL1, IDS,
RUNDC3A, ATP1B2, SYN2, CTXN1, GABRG1, LGI4, CLU, OLFM1, KCNJ9, DNAJB2, ATP6V0E2, ATN1, TMEM59L, BRSK1, CAMK2A, FMNL2, KCNJ4, CLSTN1, KNDC1, PPP1R1B, TTBK1, MAPT, PLEKHB1, CA11, AQP4,
B3GAT1, DIRAS1, HPCAL4, PPFIA4, PDZD4, AGAP2, PSD2, HCN2, SLC25A23, NTRK2, ABCA2, MBP, ABR, RBFOX1, CPLX1, SEPTIN8, KIF1A, PNCK, SEPTIN3, GPRC5B, PNMA8B, LRRC4B, RANBP3L, GDI1, SMIM10L2A,
GRIK5, GABBR1, CTNND2, BSN, GNG7, SPTBN4, IL17D, DOCK3, FAM107A, SV2B, KCNT1, PRKAR1B, RIMS3, NFASC, RGMA, PDE1B, SCAMP5, DTNA, CADM3, GLUL, RAB6B, SCN4B, FAM163B, MAP3K10, KIF1B,
NAPB, THRA, NDRG2, PRRT2, STX1B, EPB41L1, ATP1A2, JPH4, GRIN2C, FBXL16, NRXN2, FAM131B, PKD1, LRIG1, SCN2B, CERS1, GNAO1, ACAP3, ARNT2, GRIN1, JPH3, GABRD, AK5, SLC17A7, CALM3,
ATP2B3, SLC6A17, CSPG5, FAIM2, ITM2C, PIP4K2B, ADCY5, MRAS, PCDHGC3, CADM4, ENHO, SLC22A17, COBL, ATP2B2, MTSS2, ADGRB1, TMEM151A, RAP1GAP, DKK3, ADGRL1, DUSP8, NSMF, SNAP91, ARHGEF4, PHF24

Kinase: MAPK4 (mitogen-activated protein kinase 4)
